Disease: immunodeficiency 28
Species: Mus musculus
Database: Alliance of Genome Resources disease annotations
Description: A primary immunodeficiency disease characterized by increased susceptibility to mycobacterial disease, high levels of IFNG in the plasma, and absence of cellular response to IFNG that has material basis in homozygous or compound heterozygous mutation in the IFNGR2 gene on chromosome 21q22.11.
Identifier: DOID:0111995
Synonyms: IFNGR2 deficiency; IMD28; immunodeficiency 28, mycobacteriosis; immunodeficiency 28, mycobacteriosis, autosomal recessive; Mendelian susceptibility to mycobacterial diseases due to complete IFNgammaR2 deficiency; Mendelian susceptibility to mycobacterial diseases due to complete interferon gamma receptor 2 deficiency
Parent terms: is a autosomal recessive disease; is a primary immunodeficiency disease
Evidence codes: IEA electronic annotation

Associated genes (1):
- Ifngr2 (interferon gamma receptor 2): implicated via orthology, IEA based on IFNGR2 (Hsa)
